# cot

Organism: Homo sapiens
Source: Harmonizome dataset GeneRIF Biological Term Annotations
Set type: biological term
Association: gene-biological term associations from literature-supported statements describing functions of genes
Measurement: association by literature curation

Genes (8):
MAP3K14, MAP3K8, MAPK1, MAPK3, NFKB1, PLK1, PTGS2, RELA
